Organism: Homo sapiens
Source: Harmonizome dataset GO Molecular Function Annotations 2025
Set type: molecular function
Association: gene-molecular function associations from curated gene annotations
Measurement: association by literature curation

Genes (7):
GAA, GANAB, MOGS, GBA2, KL, GBA3, LCT

Set: glucosidase activity
Catalysis of the hydrolysis of glucosyl compounds, substances containing a group derived from a cyclic form of glucose or a glucose derivative. (Gene Ontology, GO_0015926)
Link: http://amigo.geneontology.org/amigo/term/GO:0015926
